Mus cypriacus: curated Gene Ontology annotations
Source: UniProt-GOA
Evidence codes: ISS sequence or structural similarity

double-stranded RNA binding (molecular function, GO:0003725)
- Oas1b (2'-5'-oligoadenylate synthetase 1 domain-containing protein): enables, ISS
